TUSAMITAMAB RAVTANSINE
Homo sapiens, Harmonizome dataset DGIdb Drug Targets 2026

Link: https://dgidb.org/results?searchType=drug&searchTerms=TUSAMITAMAB RAVTANSINE
Set type: drug
Association: protein-drug associations by data aggregation and curation
Measurement: association by data aggregation

Genes (16):
- CEACAM5 (CEA cell adhesion molecule 5)
- TUBA4A (tubulin alpha 4a)
- TUBB2B (tubulin beta 2B class IIb)
- TUBA3E (tubulin alpha 3e)
- TUBA3C (tubulin alpha 3c)
- TUBB4A (tubulin beta 4A class IVa)
- TUBA1C (tubulin alpha 1c)
- TUBB3 (tubulin beta 3 class III)
- TUBB6 (tubulin beta 6 class V)
- TUBB8 (tubulin beta 8 class VIII)
- TUBA1B (tubulin alpha 1b)
- TUBA1A (tubulin alpha 1a)
- TUBB4B (tubulin beta 4B class IVb)
- TUBB2A (tubulin beta 2A class IIa)
- TUBB1 (tubulin beta 1 class VI)
- TUBB (tubulin beta class I)
